Organism: Homo sapiens
Source: Alliance of Genome Resources disease annotations
Evidence codes: IAGP association of genotype and phenotype; IDA direct assay; IEA electronic annotation; IEP expression pattern

Associated genes (32):
- ALPG (alkaline phosphatase, germ cell): implicated via orthology, IEA based on PHO8 (Sce)
- ALPI (alkaline phosphatase, intestinal): implicated via orthology, IEA based on PHO8 (Sce)
- ALPL (alkaline phosphatase, biomineralization associated): implicated via orthology, IEA based on PHO8 (Sce)
- ALPP (alkaline phosphatase, placental): implicated via orthology, IEA based on PHO8 (Sce)
- CCND2 (cyclin D2): marker, IEP PMID:15747581
- CHEK2 (checkpoint kinase 2): marker, IEP PMID:11593395
- DNAAF1 (dynein axonemal assembly factor 1): implicated via orthology, IEA based on dnaaf1 (Dre)
- FAS (Fas cell surface death receptor): marker, IEP PMID:17916181
- FASLG (Fas ligand): marker, IEP PMID:17916181
- FHIT (fragile histidine triad diadenosine triphosphatase): marker, IEP PMID:12379753
- HMBS (hydroxymethylbilane synthase): marker, IEP PMID:15823405
- HRAS (HRas proto-oncogene, GTPase): implicated, IAGP PMID:19855393
- INHA (inhibin subunit alpha): marker, IEP PMID:11720904
- INSR (insulin receptor): marker, IEP PMID:15967097
- JUP (junction plakoglobin): marker, IEP PMID:11956097
- KCNE1 (potassium voltage-gated channel subfamily E regulatory subunit 1): marker, IEP PMID:15389592
- KCNQ1 (potassium voltage-gated channel subfamily Q member 1): marker, IEP PMID:15389592
- KIT (KIT proto-oncogene, receptor tyrosine kinase): implicated, IAGP PMID:10362788
- KRAS (KRas proto-oncogene, GTPase): implicated, IAGP PMID:8816895
- PCNA (proliferating cell nuclear antigen): marker, IEP PMID:7474604
- PDGFRA (platelet derived growth factor receptor alpha): marker, IEP PMID:8610136
- PDPN (podoplanin): marker, IEP PMID:17951198
- PLAAT3 (phospholipase A and acyltransferase 3): marker, IEP PMID:11526504
- POU5F1 (POU class 5 homeobox 1): marker, IEP PMID:17785371; IEP PMID:18162782 | implicated, IDA PMID:17549357
- PRMT5 (protein arginine methyltransferase 5): marker, IEP PMID:17437848
- RB1 (RB transcriptional corepressor 1): marker, IEP PMID:12754735
- SMAD4 (SMAD family member 4): implicated, IAGP PMID:10706106
- TSPY1 (testis specific protein Y-linked 1): marker, IEP PMID:17521702
- TYMP (thymidine phosphorylase): marker, IEP PMID:10886088
- VEGFA (vascular endothelial growth factor A): marker, IEP PMID:19288744
- XRCC1 (X-ray repair cross complementing 1): implicated, IAGP PMID:16596238
- ZNF354A (zinc finger protein 354A): marker, IEP PMID:9788609

Disease: seminoma
A germinoma that has material basis in cells that make sperm and eggs.
Identifier: DOID:4440
Synonyms: pure seminoma; seminomas
Parent terms: is a germ cell cancer; is a germinoma
